Organism: Homo sapiens
Source: Enrichr library Rummagene transcription factors
Set type: gene sets mined from supplementary tables of open-access papers
Resource: https://rummagene.com/

Genes (42):
- IFIT2 (interferon induced protein with tetratricopeptide repeats 2)
- ESR1 (estrogen receptor 1)
- PANX2 (pannexin 2)
- SHROOM4 (shroom family member 4)
- TNC (tenascin C)
- RNF168 (ring finger protein 168)
- IARS1 (isoleucyl-tRNA synthetase 1)
- CDK14 (cyclin dependent kinase 14)
- CEP250 (centrosomal protein 250)
- BEND3 (BEN domain containing 3)
- BOLA2B (bolA family member 2B)
- XKR8 (XK related 8)
- MYL9 (myosin light chain 9)
- ATP2B1 (ATPase plasma membrane Ca2+ transporting 1)
- ATP2A1 (ATPase sarcoplasmic/endoplasmic reticulum Ca2+ transporting 1)
- BOLA2 (bolA family member 2)
- NLRC3 (NLR family CARD domain containing 3)
- SDC4 (syndecan 4)
- KLHL5 (kelch like family member 5)
- LONRF1 (LON peptidase N-terminal domain and ring finger 1)
- RAET1G (retinoic acid early transcript 1G)
- SYNPO2 (synaptopodin 2)
- RAB32 (RAB32, member RAS oncogene family)
- IL15 (interleukin 15)
- RAET1E (retinoic acid early transcript 1E)
- ZNF334 (zinc finger protein 334)
- NMRK1 (nicotinamide riboside kinase 1)
- PSPH (phosphoserine phosphatase)
- DIXDC1 (DIX domain containing 1)
- MEX3A (mex-3 RNA binding family member A)
- PROCR (protein C receptor)
- NT5DC3 (5'-nucleotidase domain containing 3)
- CCDC71L (coiled-coil domain containing 71 like)
- AHR (aryl hydrocarbon receptor)
- SLC25A45 (solute carrier family 25 member 45)
- RAET1L (retinoic acid early transcript 1L)
- ERCC6 (ERCC excision repair 6, chromatin remodeling factor)
- DDX21 (DExD-box helicase 21)
- KLF11 (KLF transcription factor 11)
- HYAL1 (hyaluronidase 1)
- ZNF436 (zinc finger protein 436)
- PDCD4 (programmed cell death 4)

Gene list: PMC10291819-13287 2023 3380 MOESM9 ESM.pdf-22-NFIA NFIA
Study: PMC10291819
